# isoleucine biosynthetic process (GO:0009097)

Organism: Homo sapiens
Source: miEAA, GO Annotations indirect mature

microRNAs (4):
- hsa-miR-1-3p
- hsa-miR-125b-5p
- hsa-miR-193b-3p
- hsa-miR-23b-3p
